Organism: Homo sapiens
Source: Harmonizome dataset DepMap CRISPR Gene Dependency
Set type: cell line
Association: gene-cell line associations by sensitivity of cell line to gene knockdown
Measurement: relative cell proliferation

Genes (924):
TNFSF18, NEB, COBL, ZNF395, MYRIP, CEACAM21, MUC4, SLC52A3, TMEM243, POPDC1, LRRIQ1, OSGIN2, TSPYL6, ZNF423, DAAM2, RBKS, ARAP2, ZNF729, TUB, SLC5A4, RSRP1, IRX5, KBTBD7, MAGI2, IMPG2,
C20orf96, PTGR2, SPATA2L, PTK2B, GSK3A, IFT70A, LRRC8D, EPN2, HTRA1, FHIT, ZBTB24, CAMTA1, CTSD, ABCG8, BAIAP2L1, ZDHHC17, IER5, CKB, PLXNA1, KCTD12, GPR55, HOXD1, SURF2, ZNF283, PRMT2IP,
APOBEC3A, OR1E1, POF1B, PNLIPRP3, APOE, PBOV1, C15orf40, TMEM47, TM4SF18, ASTN1, SAPCD2, TLL2, NXNL2, ASRGL1, SLC5A7, FAM174B, CACNA2D4, SLC35G1, STOM, DNAJA4, UBL7, CSNK1A1L, ABCF3, PYGB, HS6ST2,
OR2F2, ZFP30, EGFLAM, AADAT, FREM3, TMEM222, OSBPL1A, EVX2, MYH13, MON1B, MTMR9, SRA1, YTHDC2, HHEX, HOXC8, FBLN1, COL27A1, ARB2A, CD300LB, CYP26A1, NTSR1, MLH1, LYG1, PALM, GSTA2,
DACT1, JAKMIP2, CCDC146, DEFB135, GBP4, GPT, TNFAIP2, LMOD3, TLCD3B, STC2, LRP1B, SYNJ1, RNASE6, SOWAHA, CUEDC2, CPNE9, GRXCR1, STPG4, EDA, AKAP6, TEKTIP1, ZNF324, SPRN, PLK3, C5orf47,
SMIM24, OR51A7, PRPSAP2, DYNLT3, KIF26A, BCO2, ARL6IP5, DYRK3, CD99L2, ZDHHC3, RTL8C, B4GALT5, PILRA, TTLL5, CRTC3, GUCD1, TRAPPC14, ACAA1, GBGT1, C11orf42, LCTL, S1PR5, ADM5, OR6N2, OR10W1,
ARVCF, CD200, MESP2, ZNF334, SMG9, CEP85L, PGM2L1, GJA8, TNXB, CLDN8, DUOXA2, REXO4, NR1H4, CRLF3, ASZ1, ATP1B2, KLHL34, CFAP52, MFRP, WDR45, BORCS7, LGR5, PIRT, TENT5B, CRAT,
IZUMO1, ZNF551, GNRH1, GABRD, TMEM87B, ZNRF4, TPH2, SPAG16, SH3GLB1, TRIM7, STX6, ADAM9, AMPD2, HLA-DQB1, ACMSD, UPK1B, MORN5, OR10G4, CRTC2, SELENOI, PARD3B, MYEF2, GJB2, TRNP1, HEMK1,
AHDC1, POGLUT1, PRKCB, C1QA, PGC, SYTL4, VANGL2, TMEM231, PTK6, PREPL, DYRK1B, INHBB, CACNG2, ACOT7, LRP3, MAP6D1, SLC35A1, FFAR1, MKKS, BOD1L1, RNASE3, OR4K13, CGB7, GALNT11, SDF2L1,
ZDBF2, DGKD, GREM2, ZBTB9, LPO, ZZEF1, CMTM3, KANK3, DNAH1, ECH1, CMAS, DLX1, SSX2IP, LAMA4, DNM1, TRIM31, L3MBTL1, UTS2B, EVC, CYP2F1, ZNF462, DOCK7, BAAT, KRT85, S100B,
HABP4, NHLRC4, GAP43, BRINP1, CYTH3, MYOF, PCDH12, THOP1, TAS2R14, HMGCLL1, DKK3, HELZ2, UGT1A8, TFAP2A, GNA15, GZMK, BEX1, NKX2-8, LCN2, TRIM2, PEA15, FGFBP3, MESD, NLGN2, CACNA1F,
KHDC4, FRAT1, TECPR2, OOSP2, TSN, HDAC4, CDKN2D, CEP57L1, AMMECR1L, SNX18, OR8B2, KIF15, PAFAH2, STXBP2, ZMPSTE24, CASR, DAZL, ZNF93, FMO1, SCN5A, ICAM4, ITGA4, PRDX5, SPG11, CNOT6L,
SAG, OR2D3, XDH, RNF14, FAAH, CRACD, TM4SF1, ZBTB4, CIMIP4, CLIP4, VAV3, TPSD1, LLGL1, CD9, REEP6, OPHN1, SYNPO, GBX1, C12orf71, AGO2, OCLN, ACADSB, NEIL1, TCEANC, WDR91,
THAP7, UBTD1, APPBP2, SPATA12, MC5R, KRT81, FBXO41, KIF20B, CEP57, GPR137B, TMUB2, CLDN20, PBX1, SLC25A22, ZBED3, MYO1E, UMOD, ARHGAP1, SPEG, WFDC8, HDHD3, RNF215, LILRB3, DHRS7C, SLA,
FPR2, CEP290, ROS1, PPP2CB, REPS1, SLC66A3, DEAF1, STK35, SLAIN2, SLC35E1, ORAI3, GTF2A1L, GLP2R, PNPLA6, UNC5B, PRRC2C, ERMAP, REEP1, OLIG2, ZBTB8B, TMCO6, ZNF384, MADCAM1, GFOD2, OR2T5,
DCUN1D5, PCDHB2, CCDC160, HYI, SAFB2, SH2D2A, ACKR5, GCC2, IL17D, FRG1, TMEM181, DPYSL2, ITPKB, CFAP95, ARTN, AP2A1, EVI5L, ZBTB26, PGK2, ZNF780B, SMARCD2, SLC12A5, PLEKHB1, SERTAD4, SPRR3,
VDAC3, LYZL6, REEP5, RBPMS2, PDZD8, OSBPL3, CSF1R, CHDH, MYO18B, KIAA0930, TGM6, C1orf216, R3HCC1L, RHBDF2, MED13L, PDGFD, PGAP3, NFKBIA, SERTAD2, HOXB9, FUNDC2, NUDT9, CNNM3, TDRD5, B4GALNT2,
PRKAR2A, VCF2, HMX3, SORCS1, RAPGEF6, PIBF1, COX15, GRXCR2, SERF2, CCDC85B, SYT2, MLF1, TAX1BP1, DCHS2, WDPCP, RAB34, TSNAXIP1, RSPH1, LACTB, COL4A4, PROP1, MTMR6, CD6, SNTB2, RFPL4B,
ADGRG7, PCDHA12, AGTR2, UBE2R2, ZNF57, GZF1, H3C7, CYP7B1, ELMOD3, SLC35E4, LGALS9C, EEF2K, ITM2A, GAGE12H, SECTM1, DNAJC2, CNGA2, NGFR, LIG4, CCDC190, ZNF70, ABTB2, TNFRSF12A, IFRD1, RASL11A,
ALKBH1, ARRDC1, KRT20, FEZF2, ADRA2B, ATL3, PCDHA13, ALPP, SOX10, TIE1, MYF5, CATSPERT, DCAF4, TMPRSS3, ZNF229, H3C10, CHIA, TENM1, TMEM127, PEAR1, RUSC1, PPIB, ANKRD13B, SELENOS, HROB,
CATIP, PHF24, CFAP61, LMBRD1, PSME3, BARX1, RHEBL1, ZNF181, TRIM39, CTDSP2, ARSJ, PPM1K, BCL9, GPRC5C, KIAA1586, RBFA, SIRAL1, ADGRF5, LY6G5B, ITGA10, FAM170A, SLC43A3, ZNF439, TRPA1, ZWILCH,
SBSN, GDPD4, NHSL3, UBE2Q2, TTC23L, GGT5, GPR137C, CFAP20DC, NOXRED1, ST8SIA6, RAB11B, OR2AT4, FANCF, MZF1, IL17RA, ST7L, TRAF3IP2, KLHL22, OR2T4, SLC4A3, FLT1, PPCDC, SLIT1, STXBP5L, CAPN6,
H3C6, ARL4D, HDAC5, ASB3, C5orf24, GKAP1, PDE4D, OR4S2, OR10G9, COQ10B, ZNF451, SPMIP2, NPB, KCNT2, COL5A1, TEP1, OR2C1, TSPYL1, KLHL9, SERHL2, LILRB1, PCDHB3, SEPTIN4, MTRFR, RNF2,
MAP1B, DLL3, SH3BP1, ATXN7L3B, ACADVL, DNAJC24, ZSCAN30, TMEM117, GADD45B, EEF1D, MTG1, ARL4A, SP6, COL10A1, ACOT11, ADCY1, CCDC28B, ROR2, RRM2B, TCL1B, RPRML, DGKQ, RPUSD3, CFC1B, IQSEC2,
ZNF853, DUOX1, CHD2, KL, NECAB1, NAA30, MLANA, SPATA25, HOXA2, OR7G2, CST6, ZC3H12B, PADI1, FOXN1, PPP1R15A, ELF1, NXT2, RALYL, MEIOC, UNKL, TAOK2, AKAP5, CD300C, PPM1N, DCAF8L1,
LMAN1, NEDD4, ALB, ATP10A, ZNF227, IL36R, RFXAP, C9, SIGLECL1, EIF4H, TMEM158, MYDGF, UCHL3, UNC45B, C5orf46, PEX1, PCDHB10, IL12RB2, ERCC1, BOLA3, BPIFB4, H2AC25, ZNRF1, ANGPTL8, DET1,
TBC1D10B, IRGQ, SOX4, SLC35F2, TXK, INIP, OR6P1, NFE2L1, SMG8, BICD2, OR52N4, ANKRD40, REV1, ERN2, JAG2, IRF4, TRIM54, FGL1, UBXN10, TNF, IL17RD, UBE3C, HK2, MANBA, HOXB8,
CDK20, LEPR, TGIF2LX, AGRN, MRPL2, MCEMP1, DIAPH3, CARNMT1, PRKACA, ADGRD1, DNAJB4, C6orf58, SLC52A1, CPAP, IGLL5, PTPRG, TMEM50A, AVPR1A, JADE3, COX18, TTLL7, LIPF, SNAP29, COA3, SOHLH1,
KXD1, KRT32, MCF2, TXNL1, KIF2A, RBL1, FAM120C, C11orf86, ERLEC1, GPR3, ZNF428, VPS37D, CYB561, NMRK1, KIF2C, ZFP91, GPANK1, UPK2, KLHL27, SLCO1B1, GGA2, FZD8, OR2B2, SLAMF9, HS3ST3B1,
PCMTD1, S100A16, RABEP2, NOD2, ZNF648, DUSP4, SLC7A7, PROM2, DBX2, LY96, IFFO1, LTAP1, RAB11FIP2, SLC25A24, KRABD5, HSD17B11, LRRC25, MARCHF1, ZNF396, CCP110, FOXK1, MBIP, NDFIP2, PYGM, HCLS1,
PAXIP1, PEX10, LRRC43, NAV1, HLA-C, ANKRD52, PPT2, DNAJB2, PJA1, CYP11B2, OR5H2, CAST, INHBC, ZNF799, ZEB2, NAF1, PGPEP1L, KCNA6, NTF4, HOXD11, ISM1, POU2F1, CDK5R2, PLEKHJ1, HSPA14,
PALB2, SYCE3, UNC13A, GUF1, IGF1, FAM8A1, OR9I1, CDS1, GABRA5, MRPL51, ATP1B3, BTN3A1, PRR14, KGD4, FAM222A, ATF7IP2, MAFG, ARMS2, ADAMTS10, LMAN2L, SMARCC1, SHC3, ATPAF1, APEX1, TMEM25,
RTP5, CHRNG, AHSG, UBFD1, ANTXRL, TMEM41B, PIGV, RBM27, HSPBP1, ZP3, L3MBTL3, EYA1, JSRP1, TIMM17A, PTH2, SLC38A2, SLC17A5, DCN, PIKFYVE, MED25, MYOZ3, TNNC1, SMPX, TMEM132A, OR52H1,
ICOSLG, KLF16, SRRM4, LIX1, MDFI, YLPM1, CNTN2, HERPUD2, TPRN, C7orf25, JPT2, ATF1, ACP2, MAPK1, PRAP1, KRTAP19-2, BMP6, CENPF, LAD1, GDF11, FASN, AGBL3, CSTF2T, DCAF11, DPT,
TMEM179, ANKFY1, PKLR, COP1, COX10, SLCO5A1, CEP295, ZNF136, PDS5A, CYB5B, BRAF, DPH6, SLC35A2, DNASE2B, AP5B1, OCIAD2, CLYBL, ARHGEF5, TXNDC17, SLX4IP, IL23R, TDRD9, ZFAND2A, ZNF556, CRTAP,
MME, MGMT, MS4A10, TTF1, R3HDM1, SAMD4B, NCMAP, TTLL4, BTBD9, PHAF1, UQCC6, NDUFB11, OR5M3, COA6, EPC2, PPP1R37, CASKIN1, COL23A1, OR14J1, PALLD, CCND3, MCIDAS, PRMT7, H3C3, P2RX2,
PRDM6, LELP1, BCL6B, FDX1, TMC2, NEK7, TYW3, CACNA2D1, CYGB, CCL1, DHRS12, UBE2Q1, ZNF511, EEF1AKMT3, NDUFS7, WHRN, PCDH20, LRP12, ZC3H14, ZFX, PPIL6, CBX4, TBX4, SYNCRIP

Gene list: K029AX
cell line derived from skin (Cancer Cell Line Encyclopedia)
Link: https://depmap.org/portal/cell_line/ACH-000404
